ZNF146 (zinc finger protein 146)
Homo sapiens, ChIP-Atlas target genes

Method: ChIP-seq peaks within 1 kb of the transcription start site, averaged over public experiments; at most 1,000 genes are listed

Genes ranked by mean peak score (1000):
TTI2, TEKTIP1, DCTN6, LOC102724265, PRODH2, IL3RA, NPAS4, SPOCD1, GOSR2, CCAR1, RACGAP1, OR2D3, LIPF, SLC22A15, ADGRE2, DPEP1, KLHL26, BRWD1, PHGDH, N4BP3, MRPL27, EME1, FBXW8, CHURC1-FNTB, CHURC1,
BCL7B, IL2RB, FAM81B, PFDN4, HEMGN, XKR7, CMTM1, CD300LD, CHADL, OLIG1, ZNF780A, TIMCC, ITGAL, DCK, TLK1, HTR5A, BTRC, LRP6, SPOCK1, YKT6, TMCC2, LAMP2, CD209, IQSEC3, AGA,
L1CAM, MTF2, SMARCA1, LAMP1, EGR4, MFHAS1, CST7, PAFAH2, MTRNR2L2, KLRB1, CELSR3, NUDCD1, LAIR1, ERICH6B, POLR2J3, WDR74, LYPLAL1, SLC25A24, TCF3, WASHC2C, EFCAB3, ETFB, TEX19, SYBU, ZMPSTE24,
KLHDC1, GBA1, RPP14, HTD2, PTP4A1, TENM3, CLCC1, RILPL1, WT1, TRMO, RAET1E, HEXA, H4C8, CASC3, ZNF335, CCNG2, ADGRG4, RNF130, CCDC88A, DLG1, UBC, SMG7, MDM2, KDM5C, EPHA10,
TBC1D5, C18orf21, ITGB3BP, EFCAB7, UPRT, UGT8, STAT6, ZNF292, LIPM, CMTM7, ZKSCAN2, TUBG2, GABPB2, SMIM8, SF3A3, VPS33A, ATAD2, NUF2, PAXBP1, CYB5R4, CCDC97, AJUBA, STX16, GTF2H4, NPFFR1,
CYP4F11, CREM, EIF2D, AURKAIP1, TRIP4, MRAS, GTF2H2C, ITFG2, SMG8, IRS2, CLTC, KPNB1, KLHL25, ZC3H6, KCNIP4, VCL, SRCAP, LOC730183, CPLX2, KDM5A, CCDC77, ZNF829, ZNF568, GTF2H2, OR2G2,
MTRNR2L8, CNNM1, H3Y2, GLRA1, PTGR2, STX18, NDUFS7, POLR2C, OGT, WASHC2A, PPP5D1P, CALM3, ZNF571, ZNF540, EVI2B, NDUFS3, KBTBD4, FBXO39, NOTCH2NLC, MED23, SEC22C, RBBP5, RTTN, H4C15, H4C14,
NUP214, AP3S2, ZNF790, ZNF529, CPNE9, FAM13A, HNRNPH2, P2RY12, NOP16, HIGD2A, KMT2D, PEX3, ADAT2, WTAP, SOD2, GABARAP, TMCO1, RBL1, TMEM242, UTP15, IPO4, ANKRA2, WDPCP, MDH1, MAPK8IP2,
CATSPERG, KCTD9, CDCA2, TFPI, SERPINB6, CCNI, ZNF260, NOTCH2, CAMKK1, FAM110A, CCNL1, NCAM1, TMEM248, ZMYM6, AP1G1, TLE2, CXorf66, GTF2H2C_2, SLAMF6, NEURL2, CTSA, ZNF383, SETD1A, MIA2, COMMD4,
PTS, GPR137, HPCA, COL6A1, RBM42, PEPD, WASF2, MRPS31, ZNF382, CALM2, ZNF566, SLC24A1, INTS14, ZNF527, RPS7, MAN2C1, RYR1, SSBP1, RPF2, OR2AP1, GOLGA3, SLC22A31, SPDYE14, SPDYE10, SLC25A36,
SNAP25, SLC35E2B, SLC25A53, LAIR2, UBE3B, ING4, SSNA1, ANAPC2, HDAC1, ENDOV, ATL3, MYO3A, NOL8, CENPP, REXO4, HEXIM1, PHIP, SCRT1, RPL37, MRPL44, SPRED1, SMN2, SMN1, PTPRU, TTC1,
OR2T12, TAX1BP1, ANO4, NOTCH2NLA, NUP155, ZNF793, STRA6, PEAK1, HMG20A, RGPD2, RGPD1, ADPGK, FA2H, ECE1, SPRING1, RNFT2, HAGH, FAHD1, EIF1AD, BANF1, COX16, RALY, MARCHF8, SOX8, LMF1,
DCAF10, HEXIM2, CALCOCO2, LRFN3, SLC25A45, CAPZA2, ARHGAP28, ALDOA, ARFGEF2, NME1-NME2, NME1, SELENOH, MEF2A, ZNF565, ZNF146, UBB, SYNCRIP, FBXW4, FITM2, CNIH3, MTRFR, ZNF391, ZNF345, UBE2QL1, LRRC59,
DSTYK, CCDC59, RAD52, PRKAR1A, GMNN, LSR, ASB12, ERAP1, PLPPR2, MAGOHB, DPY19L4, ZNF451, SRRM3, UBE2I, TM9SF4, ZNF302, UBR2, LOC112694756, KLRF1, LAMTOR5, CFAP298-TCP10L, CFAP298, ZNF850, ZNF233, PPP2R2A,
TRAPPC9, TMEM101, NOTCH2NLB, ZNF358, RUBCN, BLOC1S1, SFSWAP, GNB2, DRG2, RPS14, GTPBP3, BAG6, BARHL1, GTF3C5, AUNIP, TEFM, MRPL48, ALKBH3, DDX3X, FOXS1, MRPL21, IGHMBP2, TMEM222, SPIDR, INTS2,
TFPT, PRPF31, USPL1, TOP3B, HMGB1, ATXN7L2, ASH2L, MOB4, GRN, CZIB, GUCY2C, ASPHD1, PSMB6, BRMS1L, ZNF518A, UTP6, MRPL55, SCG3, SLC35A3, PLAGL1, CFAP20, SIRT4, RPS26, SNAP47, JMJD4,
TRIM44, VTA1, NMBR, RANBP3, ABT1, ZBTB45, SIGLEC16, FNTB, DNAJB12, CHEK1, CHUK, CADM4, ACTL6B, SLC10A7, DHRS4, COQ8A, NOC4L, DDX51, DEMA1, HEATR1, DPP8, TATDN3, NSL1, EIF2B3, PDE4C,
DUS3L, HES3, RSPH4A, TVP23B, DDX41, ZNF181, DCP1B, CCDC187, BMS1, TSHZ2, ZNHIT6, CIC, CD300A, RAB7B, IKZF5, ACADSB, MED4, SSX4B, SSX4, SNX8, SAR1B, PCID2, CUL4A, HAUS5, TOX4,
RAB2B, NFYC, H4C3, MRPS15, PNP, ARSA, RALB, KPTN, ZNF773, TNFRSF10D, PROX1, IFNAR1, GPC6, GARS1, ADPRS, MAML3, DRC8, COQ8B, CPPED1, MRPL39, KCTD5, EMC9, TSC1, RMND1, GFI1B,
DCPH1, NLRP8, NPPB, SKAP2, IGDCC4, ASGR2, RABGAP1L, NUDT15, FAM131B, AP3B2, ADAMTS10, H2BC26, H2AC25, PFAS, DCP1A, TSEN54, SAMD4B, NOL7, FOXJ3, CTNNB1, CASKIN2, GAGE2C, GAGE2B, GAGE2A, SLC39A3,
CCAR2, FRA10AC1, DEFB129, ODAD2, SLC35B2, PLK5, ZZEF1, CYB5D2, THAP1, SKIDA1, TRIAP1, NSD2, DNAJC6, PPP4R3A, SEC23B, YIF1A, DMAP1, RPS19, KCNH6, DHX40, RAB37, PSMD8, BRD7, WDR11, PARL,
LARP4, GALNT7, ZNF561, TLE3, RCOR1, C17orf75, PHLDB2, RBM34, USP17L5, USP17L30, USP17L29, USP17L28, USP17L27, USP17L26, USP17L25, USP17L24, HLA-DQA1, TOR1AIP1, LGR6, CEP295, CHIA, CNTROB, TMEM168, SLCO1B1, RND1,
MTRNR2L10, LCE1C, TMTC3, RASGRF2, PTPRN, CEP290, ADAM22, VEZT, RPL5, METTL9, FKBP7, FGD6, DUS1L, DLL3, CDC6, CA11, H3C2, CYP2R1, ANKRD13C, ZSCAN22, WEE2, VPS13B, TRIP12, MIS18A, FBXO36,
BSDC1, ADAR, SLC33A1, MAGI2, LHFPL5, DYNC2I2, HNRNPA0, H2BC8, H2AC8, UBE2B, SNRNP70, PIK3R3, CDKL3, CFAP418, CATSPERT, VGF, RPL27, C9orf78, ATF4, WDR36, TMEM98, RFC1, PRR14, PGBD5, MST1,
MCM7, CHRM4, AP4M1, ANK1, USP30, SURF6, ATG5, RSRP1, SMARCD2, RELT, MRM3, GLOD4, ERBIN, FGA, PAX3, OBSL1, INHA, ADCY9, UBE2Q1, DYRK4, CHRNA7, H4C11, CCDC174, PLD3, ILF3,
C19orf47, BASP1, ZNF585A, RSPH3, MRPL40, INTS12, HIRA, GSTCD, EPB41L1, TBL3, SMG5, MED15, KCND3, GPR108, NOPCHAP1, ZCCHC24, YBEY, NFKBIL1, MCM3AP, CMBL, ATP6V1G2, SPOP, SMAP2, GPN2, DPF1,
YWHAZ, UBE2D3, SEMA6D, NMNAT1, LZIC, FEZF1, C21orf58, C1orf21, SECISBP2L, HES1, SLC2A12, SLC13A3, PROCA1, PLK3, CALM1, ZBTB40, SLC50A1, MFF, ZNF425, ZNF398, ZCCHC7, RBM28, PNPLA6, PLSCR5, PDE8A,
MRPS35, JMJD1C, HFM1, GCNT1, FUT5, DUSP7, BBX, KMT2B, EPRS1, ZNF585B, SPHK2, RPL18, PDE4A, NOVA1, LRFN1, IMMP2L, CETN3, CCT8, TMEM259, TGFB3, SYS1, MGLL, ACTN2, HOXC5, GID4,
SLX9, BLOC1S2, ATPAF2, YAP1, SPSB1, MIS12, EED, DLGAP3, DERL2, BCL7C, TOB2, TBC1D15, STMN4, RUVBL1, PSMF1, EEFSEC, CHD4, ATR, TOMM22, TBXA2R, TARBP2, SUPT7L, SLC4A1AP, SEZ6L2, MCC,
HOXB13, DDIT4, NDUFAF1, HNRNPU, ZNF546, ZNF408, STMN3, H2BC21, H2AC21, H2AC20, DHDDS, ARHGAP1, ADSS1, ZNF594, ZFP30, TGM2, RPS20, POLR3B, PGK1, NOL12, MAK16, LRFN2, IL17F, FAM234A, ERRFI1,
EDC3, DLAT, C15orf61, AGK, DYNLT2B, SMG9, PCYT1A, IL23R, CACNG3, BHMT2, B3GALNT2, ATRNL1, TNPO3, PRMT2, MPHOSPH8, MARCHF4, FANCD2, FAF1, CDIP1, ARHGAP5, ULBP1, RPS4X, RPL29, LRRC23, EIF3K,
ANO8, ARHGEF1, UBR3, TSN, POLDIP3, MTIF2, ANKRD13A, TSFM, THOC3, S100A2, RPP25, RNPS1, PKN2, NDUFA2, IK, HTR3A, C19orf53, TAF12, PDCD6IP, LBX1, H1-2, EXD2, TMEM41A, WHR1, R3HCC1,
LSM5, DXO, DVL2, ARHGEF5, SRSF1, PDE12, KGD4, DPY19L2, CSDE1, ZNF284, SUSD5, SH2B1, RNF220, RBM8A, RAB5A, PPIL1, PANK2, GPAM, FOXK1, EFHB, RPL38, PRDX1, NAGPA, VEZF1, TFDP1,
STX4, PPP2R5A, NOP14, MPI, GRK4, GABBR1, ELAVL2, DDX46, CDC73, AP5Z1, UTP11, SEC13, MTO1, LZTR1, GPHN, FUCA2, FAM168A, ZNF579, ZNF573, WDR7, THAP10, RRN3, PRRG2, NOSIP, LRRC49,
KIAA1586, SPEF2, RIC8B, PAIP2, NCOA4, GPATCH1, SMC1A, RIBC1, PPP1R11, NUP153, LTN1, ELP3, CWC25, THAP7, TAGLN2, PINX1, PDXDC1, MOB3A, IZUMO4, GABPB1, CCNT1, RIMOC1, THNSL1, RWDD1, PKM,
NFRKB, HLCS, SLF2, SARAF, OR52E6, KANSL3, GOLPH3, FAM133B, SMARCC2, MBTPS2, KIF22, ETS2, BRIX1, SRSF10, SEC11A, S100A13, RNF187, KLHL12, IMP3, H2BC17, H2AC17, EXO1, CHTOP, ZNF570, ZNF569,
WSCD1, WFDC3, TIMM9, SPACA6, RPTOR, NDUFC2-KCTD14, NDUFC2, KIAA0586, DUS2, DNTTIP1, DNAJC16, DDX28, CACNB3, BCAR3, FUT4, VPS29, SLC25A21, RAD9B, RAD51AP1, KBTBD7, H3C15, H3C14, EGR3, COPS9, CDK5RAP1,
FERRY3, ZWILCH, THEM4, AFG2B, RPL4, PSMA1, PDE3B, OTULIN, MTMR9, MRPS2, MCOLN1, GDAP1, GATM, PIERCE1, ATP5MF-PTCD1, ATP5MF, SSH2, SPHK1, SP8, NME2, MAZ, EFCAB5, ZBTB18, RPS15A, RFX1,
NFE2L2, LCNL1, FAM20C, COG2, CBR1, ARTN, ZNF461, PMVK, HSP90AB1, EPHX4, CNOT4, WDR25, WARS1, SYT14, SNRPE, SDHAF3, EIF3E, AIP, AGL, IFT56, TAMM41, H2BC11, H2AC11, PARPBP, P3H3,
NUP37, NUDT9, LDHA, IDS, HP1BP3, HDDC2, XRCC2, TRIT1, SEPSECS, LTA4H, KMT5B, DDX59, IFT38, AOPEP, TTC39A, TIMM13, NAPEPLD, HM13, FDXACB1, CFAP68, ZNF84, VHL, UBOX5, MYL6, KPNA2
